Organism: Schizosaccharomyces pombe
Source: PomBase single-locus phenotype annotations

Genes whose perturbation gives this phenotype (1):
- pcn1: pcn1-1 (amino_acid_mutation, Not assayed or wild type, Enzyme assay data) PMID:8663159; pcn1-5 (amino_acid_mutation, Not assayed or wild type, Enzyme assay data) PMID:8663159; pcn1-26 (amino_acid_mutation, Not assayed or wild type, Enzyme assay data) PMID:8663159

Phenotype: decreased DNA polymerase processivity factor activity
A molecular function phenotype in which the rate or occurrence of DNA polymerase processivity factor activity is decreased.
Identifier: FYPO:0004500
Synonyms: reduced DNA polymerase processivity factor activity
Parent terms: is a abnormal DNA polymerase processivity factor activity
